# acetyl-CoA transmembrane transport

Organism: Caenorhabditis elegans
Source: Gene Ontology annotations
Aspect: biological process
Evidence codes: IBA biological aspect of ancestor; IEA electronic annotation

The process in which acetyl-CoA is transported across a membrane. Acetyl-CoA is a derivative of coenzyme A in which the sulfhydryl group is acetylated; it is a metabolite derived from several pathways (e.g. glycolysis, fatty acid oxidation, amino-acid catabolism) and is further metabolized by the tricarboxylic acid cycle. It is a key intermediate in lipid and terpenoid biosynthesis.

Genes annotated directly (1):
- T26C5.3 (Acetyl-coenzyme A transporter 1): involved in, IEA; IBA

Identifier: GO:0035348
Synonyms: acetyl-CoA membrane transport
Parent terms: is a acetyl-CoA transport; is a purine-containing compound transmembrane transport
